Gene set: LSm2-8 complex
Species: Homo sapiens
Database: Harmonizome dataset CORUM Protein Complexes
Link: http://mips.helmholtz-muenchen.de/genre/proj/corum/complexdetails.html?id=562
Set type: protein complex
Association: protein-protein complex associations from curated complexes
Measurement: association by literature curation

Genes (7):
- LSM2 (LSM2 homolog, U6 small nuclear RNA and mRNA degradation associated)
- LSM3 (LSM3 homolog, U6 small nuclear RNA and mRNA degradation associated)
- LSM4 (LSM4 homolog, U6 small nuclear RNA and mRNA degradation associated)
- LSM5 (LSM5 homolog, U6 small nuclear RNA and mRNA degradation associated)
- LSM6 (LSM6 homolog, U6 small nuclear RNA and mRNA degradation associated)
- LSM7 (LSM7 homolog, U6 small nuclear RNA and mRNA degradation associated)
- LSM8 (LSM8 homolog, U6 small nuclear RNA associated)
